Organism: Rattus norvegicus
Source: Gene Ontology annotations
Aspect: biological process
Evidence codes: IBA biological aspect of ancestor; IDA direct assay; IEA electronic annotation; IMP mutant phenotype; ISO sequence orthology

Genes annotated directly (4):
- Emb (embigin): involved in, IMP PMID:15917240; IDA PMID:20695846
- Slc16a1 (solute carrier family 16 member 1): involved in, IMP PMID:17127621; IDA PMID:19929853; IBA; IEA; 1 more
- Slc16a7 (solute carrier family 16 member 7): involved in, IDA PMID:19929853; IBA; IEA
- Slc16a3 (solute carrier family 16 member 3): involved in, IDA PMID:10926847; IDA PMID:19929853

Further genes annotated to more specific terms (3):
Acacb, Myc, Slc25a12

GO term: plasma membrane lactate transport
The directed movement of lactate across a plasma membrane.
Identifier: GO:0035879
Synonyms: lactate plasma membrane transport
Parent terms: is a lactate transmembrane transport
Child terms with annotated genes: lactic acid secretion (3)
